Organism: Saccharomyces cerevisiae S288C
Source: Saccharomyces Genome Database phenotype annotations

Genes whose perturbation gives this phenotype (27):
- AFI1 (Afi1p): null, classical genetics, loss of polarized distribution PMID:18397879
- AIM44 (Aim44p): null, classical genetics, Cdc42p moves to the new budsite in wild type, while it returns to the budneck in the aim44-(gps1) mu PMID:23468594
- BEM1 (phosphatidylinositol-3-phosphate-binding protein BEM1): null, classical genetics, minimal media, loss of localization to cell cortex and distal buds PMID:31940256
- COP1 (coatomer subunit alpha): repressible, classical genetics, Reporter localizes to the ER in wildtype PMID:17954604
- DSL1 (Dsl1p): repressible, classical genetics, Reporter localizes to the ER in wildtype PMID:17954604
- ERG26 (sterol-4-alpha-carboxylate 3-dehydrogenase (decarboxylating)): repressible, classical genetics, Reporter localizes to the ER in wildtype PMID:17954604; repressible, large-scale survey, Reporter localizes to the ER in wildtype PMID:17954604
- GUP1 (O-acyltransferase): null, classical genetics, Por1p has a more homogeneous distribution relative to wt where it is distributed in patches within t PMID:30184078
- LAM4 (Lam4p): null, classical genetics, mild reduction of cortical puncta, almost undetectable at PM in lam2Δlam4Δ mutant PMID:33255682
- NCE102 (Nce102p): null, classical genetics, Reduced Lsp1-GFP at plasma membrane during glucose deprivation PMID:38096056
- PAC10 (tubulin-binding prefolding complex subunit PAC10): null, classical genetics, Reporter localizes to the ER in wildtype PMID:17954604
- PIL1 (lipid-binding protein PIL1): null, classical genetics, Reduced Lsp1-GFP at plasma membrane during glucose deprivation PMID:38096056
- RET2 (coatomer subunit delta): repressible, classical genetics, Reporter localizes to the ER in wildtype PMID:17954604; repressible, large-scale survey, Reporter localizes to the ER in wildtype PMID:17954604
- RET3 (coatomer subunit zeta): repressible, classical genetics, Reporter localizes to the ER in wildtype PMID:17954604
- RGA1 (GTPase-activating protein RGA1): null, classical genetics, increased accumulation of Cdc42p at the budneck PMID:23468594
- RSC6 (Rsc6p): repressible, classical genetics, Reporter localizes to the ER in wildtype PMID:17954604; repressible, large-scale survey, Reporter localizes to the ER in wildtype PMID:17954604
- SEC15 (Rab GTPase-binding exocyst subunit SEC15): repressible, classical genetics, Reporter localizes to the ER in wildtype PMID:17954604; repressible, large-scale survey, Reporter localizes to the ER in wildtype PMID:17954604
- SEC21 (coatomer subunit gamma): repressible, classical genetics, Reporter localizes to the ER in wildtype PMID:17954604; repressible, large-scale survey, Reporter localizes to the ER in wildtype PMID:17954604
- SEC26 (coatomer subunit beta): repressible, classical genetics, Reporter localizes to the ER in wildtype PMID:17954604; repressible, large-scale survey, Reporter localizes to the ER in wildtype PMID:17954604
- SEC27 (coatomer subunit beta'): repressible, classical genetics, Reporter localizes to the ER in wildtype PMID:17954604; repressible, large-scale survey, Reporter localizes to the ER in wildtype PMID:17954604
- SEC39 (Sec39p): repressible, classical genetics, Reporter localizes to the ER in wildtype PMID:17954604; repressible, large-scale survey, Reporter localizes to the ER in wildtype PMID:17954604
- SEC65 (RNA-binding signal recognition particle subunit SEC65): repressible, classical genetics, Reporter localizes to the ER in wildtype PMID:17954604; repressible, large-scale survey, Reporter localizes to the ER in wildtype PMID:17954604
- SER33 (phosphoglycerate dehydrogenase SER33): null, classical genetics, Reporter localizes to the ER in wildtype PMID:17954604; null, large-scale survey, Reporter localizes to the ER in wildtype PMID:17954604
- SNF2 (SWI/SNF catalytic subunit SNF2): null, classical genetics, Reporter localizes to the ER in wildtype PMID:17954604
- STH1 (RSC chromatin remodeling complex ATPase subunit STH1): repressible, classical genetics, Reporter localizes to the ER in wildtype PMID:17954604; repressible, large-scale survey, Reporter localizes to the ER in wildtype PMID:17954604
- TAF12 (Taf12p): repressible, classical genetics, Reporter localizes to the ER in wildtype PMID:17954604; repressible, large-scale survey, Reporter localizes to the ER in wildtype PMID:17954604
- TLD1 (triglyceride-associated lipolysis regulator TLD1): reduction of function, classical genetics, GFP-Bsc2 was significantly reduced at lipid droplets and there was a dim vacuole lumen signal PMID:37889293
- YSP2 (Ysp2p): null, classical genetics, cortical puncta was drastically reduced, almost undetectable at PM in lam2Δlam4Δ mutant PMID:33255682

Phenotype: protein/peptide distribution: decreased
The location(s) where the specified protein is found within the cell.
